GO term: laminin-111 trimer
Species: Mus musculus
Database: Gene Ontology annotations
Description: A laminin complex composed of alpha1, beta1 and gamma1 polypeptide chains.
Identifier: GO:0005606
Synonyms: laminin-1 complex; laminin-111 complex
Parent terms: is a laminin trimer
Aspect: cellular component
Evidence codes: IDA direct assay; IEA electronic annotation; ISO sequence orthology; ISS sequence or structural similarity; TAS traceable author statement

Genes annotated directly (3):
- Lama1 (laminin, alpha 1): part of, IDA PMID:17517882; TAS PMID:21421915; IDA PMID:9264260; IDA PMID:9454835; 2 more
- Lamb1 (laminin B1): part of, TAS PMID:21421915; IDA PMID:9264260; IDA PMID:9454835; ISS; 2 more
- Lamc1 (laminin, gamma 1): part of, TAS PMID:21421915; IDA PMID:9454835; ISO
